polyadenylation-dependent RNA catabolic process
Pseudomonas aeruginosa PAO1, Gene Ontology annotations

The chemical reactions and pathways resulting in the breakdown of an RNA molecule, initiated by the enzymatic addition of a sequence of adenylyl residues (polyadenylation) at the 3'-end of the target RNA.

Identifier: GO:0043633
Parent terms: is a RNA catabolic process; is a modification-dependent macromolecule catabolic process
Aspect: biological process
Evidence codes: IEA electronic annotation

Genes annotated directly (1):
- pcnB (poly(A) polymerase): involved in, IEA
